positive regulation of lipid transporter activity (GO:0110113)
Homo sapiens, miEAA, GO Annotations indirect mature

microRNAs (28):
- hsa-miR-1273h-5p
- hsa-miR-149-3p
- hsa-miR-214-5p
- hsa-miR-30b-3p
- hsa-miR-30c-1-3p
- hsa-miR-30c-2-3p
- hsa-miR-3122
- hsa-miR-3165
- hsa-miR-363-5p
- hsa-miR-3689a-3p
- hsa-miR-3689b-3p
- hsa-miR-3689c
- hsa-miR-383-3p
- hsa-miR-3913-5p
- hsa-miR-450a-1-3p
- hsa-miR-4728-5p
- hsa-miR-6513-5p
- hsa-miR-6514-3p
- hsa-miR-6745
- hsa-miR-6779-5p
- hsa-miR-6780a-5p
- hsa-miR-6785-5p
- hsa-miR-6788-5p
- hsa-miR-6799-5p
- hsa-miR-6811-3p
- hsa-miR-6883-5p
- hsa-miR-7106-5p
- hsa-miR-887-5p
